Organism: Rattus norvegicus
Source: Gene Ontology annotations
Aspect: biological process
Evidence codes: IEA electronic annotation; ISO sequence orthology

Genes annotated directly (1):
- G6pd (glucose-6-phosphate dehydrogenase): involved in, IEA; ISO

Further genes annotated to more specific terms (134):
Ada, Adcy1, Adcy10, Adcy2, Adcy3, Adcy4, Adcy5, Adcy6, Adcy7, Adcy8, Adcy9, Adcyap1, Adcyap1r1, Adk, Adsl, Adss1, Adss2, Ak1, Ak2, Ak3, Ak4, Ak9, Aldoa, Ampd1, Ampd2,
Ampd3, Aprt, Atic, Atp5f1a, Atp5f1b, Atp5f1c, Atp5f1d, Atp5f1e, Atp5mc1, Atp5mc1l1, Atp5mc2, Atp5mc2l1, Atp5mc2l2, Atp5mc3, Atp5me, Atp5mf, Atp5mg, Atp5mgl3, Atp5pb, Atp5pd, Atp5pf, Atp5po, Bcl2l13, Cad, Cartpt,
Cda, Cmpk1, Cox11, Cox6b2, Ctps1, Ctps2, Dck, Dhodh, Ednrb, ENSRNOG00000062879, ENSRNOG00000066253, Fam3a, Gart, Gmps, Gucy1a1, Gucy1a2, Gucy1b1, Gucy1b2, Gucy2c, Gucy2d, Gucy2e, Gucy2f, Gucy2g, Guk1, Hprt1,
Impdh1, Impdh2, Ldhc, Letmd1, Lipa, LOC100361879, LOC120094262, LOC120097069, Mims2, mt-Atp6, mt-Atp8, Mthfd1, Mthfd1-ps1, Nme1, Nme2, Nme3, Nme4, Nme5, Nme6, Nme7, Nppa, Nppb, Nppc, Npr1, Npr2,
Ntsr1, Nudt2, Paics, Papss1, Papss2, Pfas, Ppat, Prps1, Prps1l1, Prps1l3, Prps2, Prpsap1, Prpsap2, Ptger2, Ptger3, Ptger4, Pygl, Rfk, Rfk-ps3, Sdha, Sdhb, Sdhc, Sdhd, Slc25a13, Stoml2,
Taf3, Tgfb1, Uck1, Uck2, Uckl1, Umps, Upp1, Upp2, Uprt

GO term: ribose phosphate biosynthetic process
The chemical reactions and pathways resulting in the formation of ribose phosphate, any phosphorylated ribose sugar.
Identifier: GO:0046390
Synonyms: ribose phosphate anabolism; ribose phosphate biosynthesis; ribose phosphate formation; ribose phosphate synthesis
Parent terms: is a ribose phosphate metabolic process; is a organophosphate biosynthetic process; is a carbohydrate derivative biosynthetic process
Child terms with annotated genes: 5-phosphoribose 1-diphosphate biosynthetic process (7); ribonucleotide biosynthetic process (131)
